L-leucine:2-oxoglutarate transaminase activity
Sus scrofa, Gene Ontology annotations

Catalysis of the reaction:L-leucine + 2-oxoglutarate = 4-methyl-2-oxopentanoate + L-glutamate.

Identifier: GO:0052654
Synonyms: L-leucine aminotransferase activity; L-leucine-2-oxoglutarate transaminase activity
Parent terms: is a branched-chain-amino-acid:2-oxoglutarate transaminase activity
Aspect: molecular function
Evidence codes: IBA biological aspect of ancestor; IEA electronic annotation; ISS sequence or structural similarity

Genes annotated directly (2):
- BCAT1 (branched chain amino acid transaminase 1): enables, IBA; IEA
- BCAT2 (branched chain amino acid transaminase 2): enables, IBA; ISS; IEA
